GO term: natural killer cell lectin-like receptor binding
Species: Rattus norvegicus
Database: Gene Ontology annotations
Description: Binding to a lectin-like natural killer cell receptor.
Identifier: GO:0046703
Synonyms: NK cell lectin-like receptor binding
Parent terms: is a signaling receptor binding
Aspect: molecular function
Evidence codes: IBA biological aspect of ancestor; IEA electronic annotation; IPI physical interaction; ISO sequence orthology

Genes annotated directly (10):
- LOC120093164 (retinoic acid early-inducible protein 1-gamma-like): enables, IBA; IEA
- Raet1d (retinoic acid early transcript delta): enables, IPI with Klrk1 PMID:16323246; IEA
- H60al (histocompatibility 60a like): enables, IBA; IEA
- Raet1ll1 (retinoic acid early transcript 1L like 1): enables, IPI with Klrk1 PMID:16323246; IBA; IEA
- LOC120097698 (retinoic acid early-inducible protein 1-gamma-like): enables, IEA
- Raet1l (retinoic acid early transcript 1L): enables, IBA; IEA
- LOC120098769 (retinoic acid early-inducible protein 1-gamma-like): enables, IPI with Klrk1 PMID:16323246; IEA
- Ptpn6 (protein tyrosine phosphatase, non-receptor type 6): enables, IPI with Klre1 PMID:12782717
- ENSRNOG00000066949: enables, IEA
- ENSRNOG00000068014: enables, IEA

Genes annotated directly: enables, ISO (4):
- Clec2d (C-type lectin domain family 2, member D)
- Mill1 (MHC I like leukocyte 1)
- Mill2 (MHC I like leukocyte 2)
- RT1-A2 (RT1 class Ia, locus A2)
